# FER (FER tyrosine kinase)

Organism: Homo sapiens
Source: KEA3, STRING library
Content: functional partners from STRING

Associated proteins (981):
PLCB2, BLK, LCP2, MS4A2, INPP5D, PPP2R5E, KIAA1614, SLC11A2, LRRIQ3, STK40, BMP7, MAP2K1, DDC, WASL, ARC, KIF13B, IGHV3-43D, MTOR, CHEK1, SGK3, GDF11, MELK, SPRTN, RHOBTB2, E2F1,
INHA, CPSF1, CDK16, PPP2R5A, RAB4B, EXOG, CNTRL, DIRAS1, AXIN2, TRIL, RAP1A, MSTN, MPP7, TMEM79, PAK1, CTCFL, SKP1, KIF16B, TLR2, PTPN18, ANKRD17, MAGI3, AMH, H4C11, FKBP4,
PERP, RIT1, GSTA3, MAPK13, EFNB2, TEK, ARF6, RALGPS2, TGFB1, PKM, EFNA2, RPL10, GSTA1, GPC6, BRDT, SHC3, NEK7, HMCN2, CDH1, DNM2, RABL2A, RHOD, EFNA3, SYNJ2, UBE2E3,
LNX1, FRAT1, RAP2A, TSSK6, BDNF, RND1, IL2RG, VCL, ASL, KLF8, PDZD11, RHBDL3, PPP1CA, PIP5K1A, SLC31A2, SEPTIN6, PLCB4, ETNK1, PPM1E, PTPN9, PTPRB, PLCG1, RHOG, SREBF2, RALGPS1,
BPTF, TAF7, FAM174C, CTSS, CYTH4, PTPRQ, PTPRG, TNS1, CHD1, LEFTY2, CRYAB, PJA2, PTK2B, CRKL, VRK1, TRIM23, TRAP1, DPYD, EPRS1, RASGRF1, PAK2, PHLPP2, HMGCR, YWHAZ, WDR64,
STAT5A, MAPK12, ALG1L1P, GDF15, SREBF1, NFIX, TNK1, TRPS1, PTPN3, DOK3, OPRL1, C1QA, ALG1L2, FKBP9, BRD3, PTPN6, KIF2C, YWHAH, ZBTB5, UBE2G1, PRKAA2, RAB25, DNM1, EFNA1, FTO,
ARL1, NTF3, PDPK1, RASGRP1, TREM2, CTNNB1, UBE2U, RALA, BIN2, YWHAG, VAV1, GDF9, GDF2, IGHV3-11, C1QC, PBRM1, HSPB1, PLEC, RHOF, MAPK6, GNPAT, EFNA4, KIF1C, ARL8B, NTF4,
TAB1, REM1, H4C14, PIK3CB, PIM2, LMTK3, EP300, PLCD3, TPO, ALB, ERBB3, BMP4, PPTC7, PARD6G, TNS3, PDP2, H4C4, DUSP7, ZFAND5, DIRAS3, PIK3CD, VPS35, MLLT11, RESP18, SYNJ2BP,
STAT1, DYRK1B, UAP1L1, KCTD4, UBE2L6, PKLR, DNAJC10, ABI1, RASGRP2, PDP1, BMP8A, BMP2, GCHFR, H4C15, MAP3K6, RAPGEF1, TYK2, MAPK1, SOS2, OS9, PLCH1, RAC2, RAB39A, PRKDC, TLR10,
E2F5, RTP3, RHEB, SAMD5, CHKA, STAG1, PTPN14, GRID2IP, PIDD1, RHOH, INPP5E, MAP2K2, RGS18, MAPK11, IL3RA, JAK2, H4C1, EYS, FOXM1, XRCC3, SLC37A1, DUSP19, REM2, STAT3, MAP3K5,
GNL1, ARL8A, SMG1, AGMO, HUNK, PTK2, MALT1, ETNK2, FLT1, H4C3, ZFYVE1, CRK, KIF24, PP2D1, GEM, IL4, NIM1K, INSIG2, FGF2, KITLG, IL2RA, MAPK15, PARD3B, LLGL1, PPP2R5C,
TAS1R3, TGFB3, JAK1, ILKAP, ARRB2, UBE2E2, UBE2D3, PGF, PLCL2, FGR, ITGAE, HACE1, RASD1, LRGUK, PTPRR, STAT4, SLC27A2, CDH2, GRAP, HSP90B1, RRAD, RAD51, SLC19A1, BMP10, ITGAX,
TRAF7, STXBP6, BTK, SH2D1B, DST, PIK3CG, CLIP4, NSF, FKBP2, NARS1, ITSN1, LNX2, IL7, RND2, ATP5F1A, ATAD2B, SCARF2, WAS, RGS19, PPP5C, CARD11, IGLL5, CASKIN2, ARL4C, PBDC1,
RAB2B, H4C6, UBE2R2, MIB1, NEK6, RRAS2, PAPLN, PPM1B, HSPBP1, PTPN22, NFIB, TTBK1, STXBP5, SOS1, ARL14, MCMBP, TAF7L, SLC11A1, FRMPD2, NRAS, RGS16, TLR9, FMN2, LY9, UBE2W,
ARL4D, RHEBL1, DOK5, SASH3, PATJ, TRIB2, RASL11B, LRRC43, PASK, BMP8B, PTPRA, PTPN20, FLT4, NHERF1, LRRCC1, PTPRC, CEP97, MYSM1, IGHV3-15, CPLANE2, PTPN1, CSF2, NPM1, HSP90AB1, KDM6A,
ARL5B, TONSL, RABGEF1, PTPRT, CARD10, MFSD8, CARD14, KIF2B, PIM1, CYFIP1, INHBE, H4C8, SHANK2, ARL6, TNK2, PPM1A, FBXW11, MT-ND3, PTPRE, RHOC, MRAS, BIRC6, HMCN1, SDHD, TLR8,
FLT3, MAP2K5, APC2, AZI2, RPA4, BOLA2B, FRAT2, IL2, KAT2A, PLCG2, PLCE1, PRUNE1, PFN4, CSF2RA, LRRK2, TLR4, GUK1, NKRF, TSSK3, PTPN4, CAVIN3, FKBP7, TLR5, ATXN2, LIMA1,
TSSK4, CBLB, ATR, TLR7, CITED2, ABCG4, TMF1, TRIB3, RASGRP3, UBE2S, NDUFS3, STAT6, IL3, PLCD4, TMEM47, H4C5, H4C16, INHBA, GDF1, NUMBL, GYS2, ZNF622, FKBP10, PPM1N, SLMAP,
NCK1, OCM, UBE2I, RHOJ, FKBP11, TLR3, PTPN21, SRC, DERL2, CALM1, UBE2E1, WEE1, CD4, WHRN, DVL2, SFN, ATXN2L, JUP, GRIP1, DVL3, RASL12, BMP6, HRAS, IRS2, CXCR4,
GYS1, PLCB3, NPAS3, PPP3CC, RGS17, PIM3, CTTN, PRUNE2, NCKAP1, CBLC, VRK2, CEBPA, MATK, ATP7A, RGS3, RGS4, UBE2B, CBL, MAPK7, ANKHD1, RAB11B, FZD5, NHERF4, RAB42, TMEM135,
DOK4, TLR6, SUMF1, GAK, EGF, YWHAQ, SYNJ1, HSPB2, PLCZ1, INS-IGF2, DNAL1, ARL15, DOK2, CSF1, BCKDHB, PTPRD, INPPL1, STXBP5L, PTPRO, EPS15, PDZK1, CD81, FKBP5, ARF1, BRD2,
PTPRM, RASGRF2, LEFTY1, DIRAS2, GATA1, FKBP15, PPP6C, ARF4, ARL5A, CSF3, USP32, VAV3, DNAAF11, CFL2, ADGRD2, SUCLA2, GATA2, HIPK4, CD34, CFL1, PECAM1, IGF1, PIK3C2A, ANKRD36, INSIG1,
DMC1, RGS2, PPP2R5B, MYCN, OCM2, ARL9, GNRHR, TAMALIN, MAPK4, PPM1D, ABI2, REXO1, LRIT3, PSMA7, DPYSL3, CIAO1, DBT, PTPN13, SHC1, RAD51B, RAB4A, ARF5, BAAT, PTPRF, RGS10,
PPM1K, SLC27A6, ZGLP1, CSK, FCER1G, HOOK1, OCRL, ARL5C, FKBP3, PPEF2, RAD51D, BMP15, CDC42, FMN1, DLG1, RGS8, FKBP1C, GDF5, AFAP1, RHOB, RHOT1, PLCB1, TRRAP, ACOT4, DLG2,
FECH, SYNRG, ITGB2, GRAPL, IGHV4-38-2, PIK3CA, STN1, BUB1B-PAK6, EGFLAM, ARL16, PTPRU, INPP5B, LRRC23, LRRC49, SASH1, PPP1R7, PLCH2, GNRH1, SLC27A5, UBE2D1, PAG1, LRRC46, SH3BP1, FMNL1, PARD6A,
RASD2, AFG2A, EGFR, TSSK1B, MYO9A, GPR176, H4C7, PDZD2, LOC102724560, RHOA, E2F2, CYFIP2, MGMT, RABL2B, PAK5, STK11, H4C2, RAB11A, DOK6, EFNA5, RASL10A, YLPM1, INPP5K, ALG1, CDC34,
H4C12, SLC31A1, ERLEC1, PPP1CC, ELF3, CYTIP, TTBK2, MMS19, GOPC, XDH, PIGA, RGS11, TTN, AMPH, ARL10, RASGEF1B, RHOBTB3, SYK, PARD3, IRS1, KDR, NFKBIA, UBE2J1, RAD51C, PPP1CB,
FEN1, JAK3, APC, BTRC, LRG1, RASL11A, UBE2K, FAM53B, NUMB, FKBP8, IGF2, TMTC2, UGP2, BOLA2, PALS1, PLCL1, EPOR, MRPL16, TRIB1, PPEF1, RHOQ, DEUP1, FKBP1A, UAP1, YWHAE,
LLGL2, RAB39B, AGRN, ITGB1, FKBP6, GSPT2, A1BG-AS1, SCARF1, RAP2B, BAZ2B, GDF10, C1QB, VRK3, LRRC61, UBE2C, RTCB, TP53RK, SLC9B1, ACSL1, EPS15L1, RAP2C, FYN, H4C13, KDM6B, HGS,
IL6, BIN1, PTPN5, PTPN12, YES1, DNAAF1, CREB1, PTEN, CHKB, GPN2, TNS2, RGS13, PTPRH, PPP3CB, FRK, GRB2, RGS9, ARL3, ALG11, FLT3LG, NGF, RERGL, ARL11, PLXNA4, ACOT6,
SUCLG1, PDZD7, NCKAP1L, PKMYT1, RAB2A, PPP5D1P, MIB2, TGFB2, RIT2, NALCN, RASGRP4, MAP3K15, ACOT1, RGS20, GATA3, FN1, PTPRS, TIE1, DNAJC6, CERS1, BMP3, NME8, CSF3R, RASL10B, VPREB1,
DUSP28, RHOV, HSP90AA1, OTOF, KIF20A, LIMD1, NFIC, RHOBTB1, WEE2, TEC, DOK7, RGS7, DRC3, RGS6, INHBB, PTPRZ1, DSTN, LRCH2, GATA6, DOK1, FKBP14, PTPN11, RAC3, E2F6, E2F4,
SIL1, PTPN23, PPP3CA, NDC1, PPP2CA, UBE2N, CD180, LYN, RRAS, STAT5B, GPC4, CDK17, AXIN1, RET, DPYSL2, EPO, CTNND1, NFIA, PIK3R3, MAPK14, GRIP2, GSTA2, GRAP2, RALB, RND3,
INS, RPL10L, FKBP1B, RAB14, MAN2A1, ANKRD36C, FRS2, ALG2, PIP5K1C, IRS4, C1orf210, KIFC1, UBE2O, RAP1B, DERL1, LRRIQ1, ITGB3, KRAS, UBE2D2, MAPK3, FZD8, PRKAA1, MPEG1, GPC2, CTNNA1,
FLII, ARL17B, LRIT1, TLR1, RERG, DNM3, FCHO2, PPM1L, DLG3, ERAS, RGS14, LONRF2, PPM1G, DLG5, SPI1, DERL3, CSNK2B, PLCXD3, SHC4, RGS12, FOXO1, RAC1, NUP210L, BIN3, RNF20,
RAB12, PPM1F, SH2D1A, UBE2Z, PAK3, FCER1A, RGS5, DNAJC27, USH1C, ITSN2, PTPRK, ATP1A1, GATA5, HSPG2, ABI3, PLCD1, FYB1, LRRC56, AUTS2, PTPN2, PTPN7, ABCG1, IL15, CDK15, TSSK2,
CD40, SHC2, KIT, SLA2, RPS6, NHERF2, ZFYVE19, MPDZ, NODAL, CASK, EFNB1, GDF6, PFN3, GLUL, PPP2R5D, E4F1, CSF1R, GSTA5, UBE2D4, LRRC9, UBE2T, YWHAB, IGDCC3, BRD4, INPP5J,
NEK1, PTPRJ, SAMSN1, AR, VCP, PARD6B, BMP5, INHBC, PIK3R1, VAV2, SH3PXD2A, ACOT2, CDC37, DVL1, GATA4, FCHO1, SHANK1, RHOT2, HCK, PPP4C, PPP2CB, H4C9, TBC1D16, EZR, ERBB2,
GDF7, MLIP, RPA2, RGS1, ARL4A, TBKBP1, RHOU, E2F3, VEGFA, PTPRN2, UBE2A, UBE2L3, DLG4, IL16, EFNB3, KIF2A, ATP7B, GDF3, TP53, PDGFRB, ARL13B, PAK4, ARF3, HELZ2, KIF13A,
ARL17A, RGS21, FRS3, ITGAM, PTPRN, THPO
